BUD31
Homo sapiens, Enrichr library huMAP

Set type: proteins that physically interact with the named protein or belong to its complex
Resource: http://proteincomplexes.org/

Genes (15):
PPIE, SNW1, CDC5L, LSM6, ISY1, SF3A2, NTPCR, DHX35, PRPF19, AQR, XAB2, SMNDC1, DDX39B, LSM2, CCDC12
